Organism: Homo sapiens
Source: Harmonizome dataset DisGeNET Gene-Disease Associations
Set type: disease
Association: gene-disease associations curated from genetic association studies
Measurement: genetic association by data aggregation from genome-wide association and other genetic association studies

Genes (107):
ABCB1, ABCG2, ACCS, ACHE, ACSS2, ADAMTS2, ADIPOQ, AGT, ALB, AMBP, APOE, AZGP1, BCHE, BCS1L, BDNF, BTBD8, CALM1, CALM2, CALM3, CAMKMT, CCL2, CCL28, CCL4, CCL4L1, CCL4L2,
CD19, CD2AP, CIT, CNOT1, COMT, CORO7, CRP, CSF2, CXCL10, CXCL8, CYP3A4, CYP3A5, DNMT1, DRD2, DRD3, EEF1A2, ENO2, FCGR3A, FCGR3B, FGL2, FIG4, GABBR1, GCLC, GFAP, GRIN2B,
GRIN3A, HCRT, HTR1A, HTR2C, IGF1, IL10, IL17A, IL18, IL1B, IL1RN, IL2, IL6, IL6R, KRIT1, LAMC2, LBP, LEP, LGALS3, LIF, LRP2, MCF2L, MMACHC, MTNR1B, NAGS, NEFL,
NLRP3, NLRP6, NPPB, NR3C1, PELI1, PER2, PIK3CA, PIK3CB, PIK3CD, PIK3CG, PLA2G15, PNN, PRDM6, PRDX1, RRAGA, S100A12, S100B, SARNP, SASS6, SLC25A13, SLC6A3, SOAT1, SRPX, TCF21, TH,
THOC1, TNF, TNFSF14, TXN, UCHL1, UGCG, WDHD1

Gene set: Delirium
Link: https://www.disgenet.org/browser/0/1/0/C0011206
